Organism: Danio rerio
Source: Alliance of Genome Resources disease annotations
Evidence codes: IEA electronic annotation

Associated genes (1):
- dhtkd1 (dehydrogenase E1 and transketolase domain containing 1): implicated via orthology, IEA based on DHTKD1 (Hsa), Dhtkd1 (Mmu)

Disease: 2-aminoadipic 2-oxoadipic aciduria
An amino acid metabolic disorder characterized by defects in L-lysine degradation resulting in variable neurological symptoms but in many cases patients are asymptomatic that has material basis in homozygous or compound heterozygous mutation in the DHTKD1 gene on chromosome 10p14.
Identifier: DOID:0111453
Synonyms: 2-ketoadipic aciduria; AAKAD; alpha-aminoadipic aciduria; alpha-aminoadipic and alpha-ketoadipic aciduria; aminoadipic aciduria; AMOXAD
Parent terms: is a autosomal recessive disease; is a amino acid metabolic disorder
